# type B pancreatic cell differentiation (GO:0003309)

Organism: Mus musculus
Source: miEAA, GO Annotations indirect mature

microRNAs (21):
- mmu-miR-344e-3p
- mmu-miR-24-3p
- mmu-miR-541-5p
- mmu-miR-374b-5p
- mmu-miR-17-5p
- mmu-miR-495-3p
- mmu-miR-369-3p
- mmu-miR-7a-5p
- mmu-miR-340-5p
- mmu-miR-181a-5p
- mmu-miR-15a-5p
- mmu-miR-375-3p
- mmu-miR-291a-3p
- mmu-miR-344d-3p
- mmu-miR-1936
- mmu-miR-410-3p
- mmu-miR-124-3p
- mmu-miR-1264-3p
- mmu-miR-294-5p
- mmu-miR-466l-3p
- mmu-miR-295-5p
